Set: MP_PRIMARY_SEX_REVERSAL
Species: Mus musculus
Database: MSigDB 2026.2.Mm, Mammalian Phenotype Ontology
Description: gonad type is not consistent with chromosomal sex
Exact source: MP:0002995

Members (11):
Fgf9 Fgfr2 Gadd45g Gata4 Map3k4 Nedd4 Nr0b1 Sry Tcf21 Wt1 Zfpm2
